Disease: Timothy syndrome
Species: Homo sapiens
Database: Alliance of Genome Resources disease annotations
Description: A syndrome characterized by cardiac, hand/foot, facial, and neurodevelopmental features that has material basis in heterozygous mutation in the CACNA1C gene on chromosome 12p13.33. The two forms are type 1 (classic) and type 2, a rare form that has material basis in mutations in a transcript variant of the CACNA1C gene.
Identifier: DOID:0060173
Synonyms: long QT syndrome with syndactyly; TS
Parent terms: is a autosomal dominant disease; is a syndactyly; is a autistic disorder; is a long QT syndrome
Evidence codes: IAGP association of genotype and phenotype; IEA electronic annotation

Associated genes (4):
- CACNA1C (calcium voltage-gated channel subunit alpha1 C): implicated, IAGP PMID:15863612; IAGP | implicated via orthology, IEA based on Cacna1c (Mmu), Cacna1c (Rno), egl-19 (Cel)
- CACNA1F (calcium voltage-gated channel subunit alpha1 F): implicated via orthology, IEA based on egl-19 (Cel)
- CACNA1S (calcium voltage-gated channel subunit alpha1 S): implicated via orthology, IEA based on egl-19 (Cel)
- CACNA1D (calcium voltage-gated channel subunit alpha1 D): implicated via orthology, IEA based on egl-19 (Cel)
